GO Biological Process Annotations 2015
Organism: Homo sapiens
Source: Harmonizome

## cellular response to leucine
Any process that results in a change in state or activity of a cell (in terms of movement, secretion, enzyme production, gene expression, etc.) as a result of a leucine stimulus. (Gene Ontology, GO_0071233)
Genes: UBR1, UBR2

## positive regulation of i-kappab phosphorylation
Any process that activates or increases the frequency, rate or extent of I-kappaB phosphorylation. (Gene Ontology, GO_1903721)
Genes: DDRGK1

## dsrna transport
The directed movement of dsRNA, double-stranded ribonucleic acid, into, out of or within a cell, or between cells, by means of some agent such as a transporter or pore. (Gene Ontology, GO_0033227)
Genes: RFTN1, RFTN2, SIDT1, SIDT2

## regulation of serotonin secretion
Any process that modulates the frequency, rate or extent of the regulated release of serotonin. (Gene Ontology, GO_0014062)
Genes: CRH, HRH3, HTR1A, HTR1B, LILRB1, MAOB

## primitive erythrocyte differentiation
Erythrocyte differentiation which occurs as part of the process of primitive hemopoiesis. (Gene Ontology, GO_0060319)
Genes: VEGFA, ZFPM1

## observational learning
Learning that occurs through observing the behavior of others. (Gene Ontology, GO_0098597)
Genes: FOXP2, NRXN1, NRXN2, SHANK3, STRA6

## spermine acetylation
The modification of spermine by addition of acetyl groups. (Gene Ontology, GO_0032919)
Genes: SAT2

## keratinocyte migration
The directed movement of a keratinocyte, epidermal cells which synthesize keratin, from one site to another. (Gene Ontology, GO_0051546)
Genes: FERMT1, KRT16, KRT2, LTB4R2, PPARD

## regulation of cellular response to drug
Any process that modulates the frequency, rate or extent of cellular response to drug. (Gene Ontology, GO_2001038)
Genes: HMGA2, KMT2A, NCOA1

## protein de-adp-ribosylation
The process of removing one or more ADP-ribose residues from a protein. (Gene Ontology, GO_0051725)
Genes: ADPRH, ADPRHL1, MACROD1, MACROD2

## embryonic hindgut morphogenesis
The process in which the anatomical structures of the hindgut are generated and organized, during the embryonic phase. (Gene Ontology, GO_0048619)
Genes: DACT1, HOXD13, TCF7, TCF7L2

## protein c-linked glycosylation
A protein glycosylation process in which a carbohydrate or carbohydrate derivative unit is added to a protein via a C atom. (Gene Ontology, GO_0018103)
Genes: DPM3, DPY19L1, DPY19L2, DPY19L3, DPY19L4

## sprouting of injured axon
The process involved in sprouting of an injured axon. (Gene Ontology, GO_0048682)
Genes: LAMB2

## immunoglobulin biosynthetic process
The chemical reactions and pathways resulting in the formation of immunoglobulin. (Gene Ontology, GO_0002378)
Genes: GALNT2, PTPRC

## regulation of cardioblast cell fate specification
Any process that mediates the specification of a cell into a cardioblast. A cardioblast is a cardiac precursor cell. It is a cell that has been committed to a cardiac fate, but will undergo more cell division rather than terminally differentiating. (Gene Ontology, GO_0042686)
Genes: WNT3A

## dendrite regeneration
The regrowth of dendrites in response to their loss or damage. (Gene Ontology, GO_0031104)
Genes: MATN2

## regulation of centromeric sister chromatid cohesion
Any process that modulates the frequency, rate or extent of sister chromatid cohesion in the centromeric region of a chromosome. (Gene Ontology, GO_0070602)
Genes: AXIN2, CTCF, CTNNB1

## nephric duct formation
The developmental process pertaining to the initial formation of a nephric duct. A nephric duct is a tube that drains a primitive kidney. (Gene Ontology, GO_0072179)
Genes: GATA3, HNF1B, PAX2, WNT9B

## formaldehyde catabolic process
The chemical reactions and pathways resulting in the breakdown of formaldehyde (methanal, H2C=O), the simplest aldehyde. (Gene Ontology, GO_0046294)
Genes: ADH5, ESD

## positive regulation of meiosis i
Any process that increases the rate, frequency, or extent of meiosis I, a cell cycle process comprising the steps by which a cell progresses through the first phase of meiosis, in which cells divide and homologous chromosomes are paired and segregated from each other, producing two daughter cells. (Gene Ontology, GO_0060903)
Genes: DMRT1, PIWIL2, PRDM9, UBE2B

## interleukin-18 production
The appearance of interleukin-18 due to biosynthesis or secretion following a cellular stimulus, resulting in an increase in its intracellular or extracellular levels. (Gene Ontology, GO_0032621)
Genes: NLRP3

## positive regulation of complement activation
Any process that activates or increases the frequency, rate or extent of complement activation. (Gene Ontology, GO_0045917)
Genes: C3, C6

## hormone-mediated apoptotic signaling pathway
A series of molecular signals mediated by the detection of a hormone, and which triggers the apoptotic signaling pathway in a cell. The pathway starts with reception of a hormone signal, and ends when the execution phase of apoptosis is triggered. (Gene Ontology, GO_0008628)
Genes: CRH, ESR2, PTH, SST, SSTR3

## rostrocaudal neural tube patterning
The process in which the neural tube is divided into specific regions along the rostrocaudal axis. (Gene Ontology, GO_0021903)
Genes: ATP6AP2, SOX17

## intestinal epithelial cell maturation
The developmental process, independent of morphogenetic (shape) change, that is required for a columna/cuboidal epithelial cell of the intestine to attain its fully functional state. A columnar/cuboidal epithelial cell of the intestine mature as they migrate from the intestinal crypt to the villus. (Gene Ontology, GO_0060574)
Genes: CDKN1A, HIF1A, HOXA5, TYMS

## interleukin-15-mediated signaling pathway
A series of molecular signals initiated by the binding of interleukin-15 to a receptor on the surface of a cell, and ending with regulation of a downstream cellular process, e.g. transcription. (Gene Ontology, GO_0035723)
Genes: PLCB1

## peptidyl-glycine modification
The modification of peptidyl-glycine. (Gene Ontology, GO_0018201)
Genes: NMT1, NMT2

## blood coagulation, common pathway
A protein activation cascade that contributes to blood coagulation and consists of events leading from the formation of activated factor X to the formation of active thrombin, the cleavage of fibrinogen by thrombin, and the formation of cleaved fibrin into a stable multimeric, cross-linked complex. (Gene Ontology, GO_0072377)
Genes: FGA

## acetate ester biosynthetic process
The chemical reactions and pathways resulting in the formation of an acetate esteran acetate ester, any carboxylic ester where the carboxylic acid component is acetic acid. (Gene Ontology, GO_1900620)
Genes: SLC44A4, SLC5A7

## cellular response to caloric restriction
Any process that results in a change in state or activity of a cell or an organism (in terms of movement, secretion, enzyme production, gene expression, etc.) as a result of a of caloric restriction, insufficient food energy intake. (Gene Ontology, GO_0061433)
Genes: SIRT2

